Organism: Danio rerio
Source: Alliance of Genome Resources disease annotations
Evidence codes: IEA electronic annotation

Associated genes (2):
- atg4da (autophagy related 4D, cysteine peptidase a): implicated via orthology, IEA based on ATG4D (Hsa)
- atg4db (autophagy related 4D, cysteine peptidase b): implicated via orthology, IEA based on ATG4D (Hsa)

Disease: spermatogenic failure 101
A spermatogenic failure characterized by male infertility due to nonobstructive azoospermia that has material basis in homozygous or compound heterozygous mutation in the ATG4D gene on chromosome 19p13.
Identifier: DOID:0070730
Synonyms: SPGF101
Parent terms: is a autosomal recessive disease; is a spermatogenic failure
